# proteolysis (GO:0006508)

Organism: Caenorhabditis elegans
Source: WormEnrichr library GO Biological Process AutoRIF Predicted zscore
Set type: genes predicted for the term from their co-expression with genes already linked to it

Genes (200):
nsf-1, H10E21.5, frm-8, tbc-14, nlp-18, unc-7, unc-9, F28C1.3, Y43F8C.3, nep-21, eat-4, pghm-1, cest-19, cha-1, plc-1, nrsn-1, F21D12.3, sbt-1, cab-1, lev-10, jip-1, xbx-5, aakg-1, eat-6, cpna-5,
bug-1, H11E01.3, kvs-3, egl-36, prhg-1, syd-1, unc-13, T28D6.5, aex-3, mca-3, tub-2, ubc-17, egl-21, K05F1.6, mgl-3, ncx-4, gar-2, rab-3, scd-2, rbc-1, olrn-1, lgc-56, twk-2, zfh-2, flp-1,
F10E7.9, sipa-1, unc-14, syg-1, unc-10, unc-32, unc-26, unc-104, F19C6.3, K11H12.9, crf-1, rgs-6, tpa-1, nssp-61, gbb-1, ilcr-1, B0198.3, F54C9.7, zig-5, pdfr-1, srsy-2, nlp-14, unc-25, dkf-2, tax-6,
dop-5, ckr-2, mpz-1, gpa-7, sul-2, ser-3, rbc-2, unc-53, unc-103, arcp-1, slo-2, flp-9, ptp-3, dgk-1, frpr-9, nca-2, unc-80, ida-1, glt-4, zfp-1, unc-73, VM106R.1, hif-1, fmil-1, jnk-1,
glc-3, rabx-5, npr-10, abts-3, dop-2, bris-1, egl-8, nep-11, camt-1, grk-2, T04C9.1, marc-5, dgk-3, unc-33, egl-10, apt-9, klp-4, lin-14, slo-1, pde-4, trk-1, frpr-5, lfi-1, glb-24, egl-2,
akap-1, exp-2, T12A7.2, lgc-58, daf-5, ZC581.9, Y54G2A.26, F54G2.1, mig-39, nlp-13, cest-26, ptl-1, pde-1, C34F6.10, gbb-2, pitp-1, C26D10.6, unc-18, C03H5.6, kcnl-1, nrx-1, madd-4, pdf-1, rbf-1, tbc-8,
tom-1, kcc-2, K02F2.5, drn-1, dyn-1, pll-1, rhgf-1, cmk-1, hda-4, dmsr-8, amt-3, unc-16, frpr-19, npr-18, unc-79, npr-16, trp-2, tyra-3, Y50D7A.8, chc-1, gem-1, nkb-1, aexr-3, unc-11, acy-2,
gpcp-1, cpx-2, clh-2, lgc-39, par-1, kcnl-3, unc-2, daf-37, F32B5.7, egl-4, plx-1, cdka-1, seb-3, cal-4, kin-1, DH11.5, pde-3, mfsd-6, qui-1, mgl-2, dgk-5, rimb-1, W05F2.7, glb-25, F28E10.1
